# collapsed brain ventricles

Organism: Mus musculus (genes given as human orthologs)
Source: Harmonizome dataset MPO Gene-Phenotype Associations
Set type: phenotype
Association: gene-phenotype associations from phenotyping studies of knockout mice
Measurement: association by various assays depending on phenotype

the luminal space of one or more of the four communicating cavities within the brain that are continuous with the central canal of the spinal cord are severely reduced in volume or area, possibly due to reduced or absent cerebrospinal fluid production; collapsed ventricles can be a sign of increased intracranial pressure and accumulation of water in the brain parenchyma (Mammalian Phenotype Ontology, MP_0012681)

Genes (1):
HSF2

Link: http://www.informatics.jax.org/searches/Phat.cgi?id=MP:0012681
